Organism: Homo sapiens
Source: miEAA, miRBase Seed family mature

microRNAs (3):
- hsa-miR-6752-5p
- hsa-miR-6842-5p
- hsa-miR-7110-5p

microRNA set: GGGGGUG
